# oleoyl-CoA ligase activity

Organism: Sus scrofa
Source: Gene Ontology annotations
Aspect: molecular function
Evidence codes: IBA biological aspect of ancestor; IEA electronic annotation

Catalysis of the reaction: ATP + oleic acid + CoA = AMP + diphosphate + oleoyl-CoA.

Genes annotated directly (2):
- SLC27A4 (solute carrier family 27 member 4): enables, IBA; IEA
- SLC27A1 (solute carrier family 27 member 1): enables, IBA; IEA

Identifier: GO:0090434
Synonyms: oleoyl-CoA synthetase activity
Parent terms: is a long-chain fatty acid-CoA ligase activity
